# hsa circ 0007534

Organism: Homo sapiens
Source: miEAA, NPInter mature

microRNAs (2):
hsa-miR-593-5p hsa-miR-761
